PMC7940623-41467 2021 21725 MOESM11 ESM.xlsx-Extended Data Table 9 regulons-BCL11A Extended BCL11A
Homo sapiens, Enrichr library Rummagene transcription factors

Study: PMC7940623
Set type: gene sets mined from supplementary tables of open-access papers
Resource: https://rummagene.com/

Genes (13):
- ADCY7 (adenylate cyclase 7)
- ARHGEF2 (Rho/Rac guanine nucleotide exchange factor 2)
- BCL11A (BCL11 transcription factor A)
- BCL11B (BCL11 transcription factor B)
- COL25A1 (collagen type XXV alpha 1 chain)
- CSF1 (colony stimulating factor 1)
- CTBP2 (C-terminal binding protein 2)
- FNDC3A (fibronectin type III domain containing 3A)
- GPSM3 (G protein signaling modulator 3)
- MAP3K5 (mitogen-activated protein kinase kinase kinase 5)
- PLVAP (plasmalemma vesicle associated protein)
- SAMSN1 (SAM domain, SH3 domain and nuclear localization signals 1)
- TRPS1 (transcriptional repressor GATA binding 1)
